Organism: Drosophila melanogaster
Source: Alliance of Genome Resources disease annotations
Evidence codes: IEA electronic annotation

Associated genes (55):
- tefu (telomere fusion): implicated via orthology, IEA based on ATM (Hsa)
- Tsp96F (Tetraspanin 96F): marker via orthology, IEA based on CD9 (Hsa)
- Lkb1 (Lkb1 kinase): implicated via orthology, IEA based on Stk11 (Mmu) | marker via orthology, IEA based on STK11 (Hsa)
- RunxA (Runt related A): marker via orthology, IEA based on RUNX1 (Hsa)
- Ugt49B2 (UDP-glycosyltransferase family 49 member B2): implicated via orthology, IEA based on UGT1A1 (Hsa)
- Smox (Smad on X): marker via orthology, IEA based on SMAD2 (Hsa), SMAD3 (Hsa)
- mei-41 (meiotic 41): implicated via orthology, IEA based on MEC1 (Sce)
- lz (lozenge): marker via orthology, IEA based on RUNX1 (Hsa)
- Octbeta3R (Octopamine beta3 receptor): implicated via orthology, IEA based on ADRB3 (Hsa)
- Idgf1 (Imaginal disc growth factor 1): marker via orthology, IEA based on CHI3L1 (Hsa)
- Apc (APC-like): implicated via orthology, IEA based on APC (Hsa)
- MCPH1 (Microcephalin): implicated via orthology, IEA based on MCPH1 (Hsa)
- C901 (C901): marker via orthology, IEA based on NOTCH4 (Hsa)
- Cyp312a1 (Cytochrome P450 312a1): implicated via orthology, IEA based on CYP19A1 (Hsa)
- p53 (p53): implicated via orthology, IEA based on Trp53 (Mmu)
- Idgf4 (Imaginal disc growth factor 4): marker via orthology, IEA based on CHI3L1 (Hsa)
- Octbeta2R (Octopamine beta2 receptor): implicated via orthology, IEA based on ADRB3 (Hsa)
- Timp (Tissue inhibitor of metalloproteases): marker via orthology, IEA based on TIMP4 (Hsa)
- Octbeta1R (Octopamine beta1 receptor): implicated via orthology, IEA based on ADRB3 (Hsa)
- Rrp1 (Recombination repair protein 1): implicated via orthology, IEA based on APEX1 (Hsa)
- Cht9 (Chitinase 9): marker via orthology, IEA based on CHI3L1 (Hsa)
- Ugt302K1 (UDP-glycosyltransferase family 302 member K1): implicated via orthology, IEA based on UGT1A1 (Hsa)
- Pi3K92E (Phosphatidylinositol 3-kinase 92E): marker via orthology, IEA based on PIK3CB (Hsa) | implicated via orthology, IEA based on PIK3CD (Hsa)
- RunxB (Runt related B): marker via orthology, IEA based on RUNX1 (Hsa)
- St3 (Sulfotransferase 3): implicated via orthology, IEA based on SULT1A1 (Hsa), SULT1E1 (Hsa)
- Cht10 (Chitinase 10): marker via orthology, IEA based on CHI3L1 (Hsa)
- Pi3K21B (Pi3K21B): implicated via orthology, IEA based on PIK3R1 (Hsa)
- twe (twine): marker via orthology, IEA based on CDC25B (Hsa)
- dpa (disc proliferation abnormal): implicated via orthology, IEA based on MCM4 (Sce)
- Idgf2 (Imaginal disc growth factor 2): marker via orthology, IEA based on CHI3L1 (Hsa)
- PolD1 (DNA polymerase delta subunit 1): implicated via orthology, IEA based on POL3 (Sce)
- Pten (Phosphatase and tensin homolog): implicated via orthology, IEA based on Pten (Mmu)
- hop (hopscotch): implicated via orthology, IEA based on JAK1 (Hsa)
- spok (spookier): implicated via orthology, IEA based on CYP1A1 (Hsa), CYP1A2 (Hsa)
- Apc2 (Adenomatous polyposis coli 2): implicated via orthology, IEA based on APC (Hsa)
- Cyp4ad1 (Cytochrome P450 4ad1): implicated via orthology, IEA based on CYP19A1 (Hsa)
- PolE1 (DNA polymerase epsilon subunit 1): implicated via orthology, IEA based on POL2 (Sce); IEA based on POLE (Hsa)
- Msh6 (Msh6): implicated via orthology, IEA based on MSH6 (Hsa)
- Akt (Akt kinase): implicated via orthology, IEA based on AKT2 (Hsa)
- HtrA2 (HTRA2-related serine protease): marker via orthology, IEA based on HTRA2 (Hsa)
- Idgf5 (Imaginal disc growth factor 5): marker via orthology, IEA based on CHI3L1 (Hsa)
- spo (spook): implicated via orthology, IEA based on CYP1A1 (Hsa), CYP1A2 (Hsa)
- arm (armadillo): marker via orthology, IEA based on JUP (Hsa)
- Idgf6 (Imaginal disc growth factor 6): marker via orthology, IEA based on CHI3L1 (Hsa)
- Idgf3 (Imaginal disc growth factor 3): marker via orthology, IEA based on CHI3L1 (Hsa)
- vtd (verthandi): implicated via orthology, IEA based on RAD21 (Hsa)
- N (Notch): marker via orthology, IEA based on NOTCH1 (Hsa)
- St1 (Sulfotransferase 1): implicated via orthology, IEA based on SULT1A1 (Hsa), SULT1E1 (Hsa)
- Cht7 (Chitinase 7): marker via orthology, IEA based on CHI3L1 (Hsa)
- mre11 (meiotic recombination 11): implicated via orthology, IEA based on MRE11 (Hsa)
- Dad (Daughters against dpp): marker via orthology, IEA based on SMAD7 (Hsa)
- Ugt35C1 (UDP-glycosyltransferase family 35 member C1): implicated via orthology, IEA based on UGT1A1 (Hsa)
- Pgm1 (Phosphoglucose mutase 1): implicated via orthology, IEA based on PGM1 (Hsa)
- stg (string): marker via orthology, IEA based on CDC25B (Hsa) | implicated via orthology, IEA based on CDC25C (Hsa)
- syd (sunday driver): marker via orthology, IEA based on SPAG9 (Hsa)

Further genes annotated to more specific terms (68):
- CG5849 (uncharacterized protein)
- Tsp66E (Tetraspanin 66E)
- Np (Notopleural)
- Axn (Axin)
- lok (loki)
- Jra (Jun-related antigen)
- bnl (branchless)
- 14-3-3zeta (14-3-3zeta)
- inaC (inactivation no afterpotential C)
- foxo (forkhead box, sub-group O)
- Actbeta (Activin-beta)
- Sf3b1 (Splicing factor 3b subunit 1)
- CycB (Cyclin B)
- sgg (shaggy)
- Hasp (Hig-anchoring scaffold protein)
- SPARC (Secreted protein, acidic, cysteine-rich)
- Med (Medea)
- RnrS (Ribonucleoside diphosphate reductase small subunit)
- Pkc53E (Protein C kinase 53E)
- Egfr (Epidermal growth factor receptor)
- Eno (Enolase)
- Tes (Testin)
- scro (scarecrow)
- dpp (decapentaplegic)
- osa (osa)
- fw (furrowed)
- HDAC3 (Histone deacetylase 3)
- Raf (Raf oncogene)
- run (runt)
- btl (breathless)
- spel1 (spellchecker1)
- Mlh1 (Mlh1)
- htl (heartless)
- Nos (Nitric oxide synthase)
- CycE (Cyclin E)
- TSG101 (Tumor susceptibility gene 101)
- CG8197 (uncharacterized protein)
- Fak (Focal adhesion kinase)
- shf (shifted)
- CAH7 (Carbonic anhydrase 7)
- eg (eagle)
- CG4467 (uncharacterized protein)
- Det (Deterin)
- rl (rolled)
- Pvr (PDGF- and VEGF-receptor related)
- Bsg (Basigin)
- Daxx (Daxx-like protein)
- Ras85D (Ras oncogene at 85D)
- Smr (Smrter)
- Wnt2 (Wnt oncogene analog 2)
- Cdk2 (Cyclin-dependent kinase 2)
- dap (dacapo)
- CG4849 (uncharacterized protein)
- Wnt5 (Wnt oncogene analog 5)
- Mgstl (Microsomal glutathione S-transferase-like)
- CAH9 (Carbonic anhydrase 9)
- ATP7 (ATP7)
- CG41520 (uncharacterized protein)
- drk (downstream of receptor kinase)
- Ccm3 (Cerebral cavernous malformation 3)
- Sb (Stubble)
- CG31343 (uncharacterized protein)
- CG32536 (uncharacterized protein)
- gskt (gasket)
- CG33177 (uncharacterized protein)
- CG33178 (uncharacterized protein)
- tai (taiman)
- aurA (aurora A)

Disease: endometrial cancer
A uterine cancer that is located in tissues lining the uterus.
Identifier: DOID:1380
Synonyms: cancer of endometrium; cancer of the endometrium; endometrial Ca; endometrial cancers; endometrium cancer; endometrium cancers
Parent terms: is a endometriosis; is a uterine cancer; is a Endometrial Neoplasms
Child terms with annotated genes: endometrial carcinoma (74); gestational trophoblastic neoplasm (5); endometrial stromal tumor (1)
